# UBC13-MMS2 complex

Organism: Canis lupus familiaris
Source: Gene Ontology annotations
Aspect: cellular component
Evidence codes: IEA electronic annotation

A heterodimeric ubiquitin conjugating enzyme complex that catalyzes assembly of K63-linked polyubiquitin chains. In Saccharomyces cerevisiae, the complex comprises Ubc13p and Mms2p; in human it comprises UBE2N and UBE2V1/UBE2V2; and in plants UBC35/UBC36 and UEV1A/UEV1B/UEV1C/UEV1D-4.

Genes annotated directly (3):
- UBE2V1 (ubiquitin conjugating enzyme E2 V1): part of, IEA
- LOC119877539 (ubiquitin-conjugating enzyme E2 N): part of, IEA
- LOC119868036 (ubiquitin-conjugating enzyme E2 variant 2): part of, IEA

Identifier: GO:0031372
Synonyms: BEN-UEV1A complex
Parent terms: is a ubiquitin conjugating enzyme complex
